# meiotic strand displacement involved in double-strand break repair via SDSA

Organism: Candida dubliniensis CD36
Source: Gene Ontology annotations
Aspect: biological process
Evidence codes: IEA electronic annotation

Any meiotic strand displacement that is involved in double-strand break repair via synthesis-dependent strand annealing (SDSA).

Genes annotated directly (1):
- MPH1 (3'-5' DNA helicase): acts upstream of or within, IEA

Identifier: GO:1902346
Synonyms: meiotic strand displacement involved in double-strand break repair via synthesis-dependent strand annealing
Parent terms: is a meiotic strand displacement; part of double-strand break repair via synthesis-dependent strand annealing
